# increased prolactin level

Organism: Mus musculus (genes given as human orthologs)
Source: Harmonizome dataset MPO Gene-Phenotype Associations
Set type: phenotype
Association: gene-phenotype associations from phenotyping studies of knockout mice
Measurement: association by various assays depending on phenotype

greater than expected concentration of the hormone that stimulates milk secretion (Mammalian Phenotype Ontology, MP_0005139)

Genes (9):
- CYP19A1 (cytochrome P450 family 19 subfamily A member 1)
- DRD2 (dopamine receptor D2)
- GABBR1 (gamma-aminobutyric acid type B receptor subunit 1)
- GHR (growth hormone receptor)
- LAMA2 (laminin subunit alpha 2)
- MARK2 (microtubule affinity regulating kinase 2)
- NOS2 (nitric oxide synthase 2)
- PGR (progesterone receptor)
- PRLR (prolactin receptor)

Link: http://www.informatics.jax.org/searches/Phat.cgi?id=MP:0005139
